Transcription factor: SETDB2 (SET domain bifurcated histone lysine methyltransferase 2)
Species: Homo sapiens
Database: ChEA3 tissue library, innate immunity
Content: genes co-expressed with the factor in samples of this tissue

Co-expressed genes (300):
CCDC15, GOLGA8N, ERLIN1, GOLGA8R, HOXA10, RP11-578F21.10, AC055876.1, GOLGA8M, LYST, BOD1L2, H3C2, HOXA13, H2BC13, GLO1, CLEC2B, AC159540.14, HOXA9, CLEC2A, UROC1, RP11-382B18.5, CAB39L, HOXA11, RP11-12A20.6, ADGRA2, HOXC4,
SNRPGP14, H3C3, HOXC5, RP11-555K2.2, MYCBP2, GFI1, H2AC13, FLI1, RP11-578F21.13, PDCD6IPP2, H2BC17, BMI1, VPS13C, GOLGA8J, RNF220, HOXC10, UBR2, TRPM7, ANKRD27, DOCK11, MCIDAS, CTSG, PDYN, NDUFB4P6, CEP192,
MYB, CTD-2566J3.2, UHRF2P1, CYP11B1, H2AC11, ATM, PLEKHA2, RAB44, H2BC7, RP11-632K20.7, PDXDC1, H3C10, COX8C, TAX1BP1, KRT18P60, HOXA3, RRN3P1, TPP2, H2AC21, ASAH1, GPR79P, COMMD3, H3C15, H3C14, H2BC11,
CEP152, VPS8, EDEM3, DIAPH2, ZNF318, RP11-162G10.1, MKRN5P, CYP4V2, BIRC6, GALK2, ATP8B4, NBPF1, BNIP2, SORL1, IRX3, KIF28P, PRB4, H3C7, PPARGC1A, UQCRC2, CCDC144BP, ACSS2, CTB-52I2.4, FBXO9, SLC22A15,
NSMAF, PDK1, RP11-568G11.4, NUFIP2, ANKRD36C, MBP, ACAP2, H2BC4, S100P, STT3B, ACSS1, CTD-2540L5.9, CCDC144A, ZNHIT1P1, H2BC5, PPIP5K2, IQGAP2, CUL9, FDFT1, CTD-2010I16.1, ZEB2, RP11-75A9.3, SP3, H2AC17, MAPK14,
AGO4, H4C2, DISC1, H4C11, CD46, KIZ, GPATCH2L, H2AC4, DMXL2, ACP4, UTRN, DMXL1, CREB3L2, PHKA2, INSR, ANKRD30BL, ACKR5, USP32P1, ADAM10, SMG1P3, GPCPD1, ZNF518A, CEPT1, GATAD1, RLIM,
MTR, H2AC12, TBC1D5, AL590762.10, SF3B1, MAP3K2, ARFGEF1, GPNMB, ANKRD28, DENND4C, FCHO2, HPS4, PDS5A, LCORL, SLC45A4, DOCK2, TMEM247, VPS13A, RP11-134N8.2, WDR7, NANP, UHMK1, CRTAP, MYSM1, CCNG1,
TSC22D3, PLCG2, TSNAX-DISC1, PRB2, CERT1, ZNF449, RP11-213G2.1, AZU1, ESYT2, OSBPL1A, RIMBP3, PRTG, TAS2R18P, NOTCH2, NCKAP1L, HECTD1, RP11-815J4.6, PRKCB, INTS10, ALPK1, AGPS, IQGAP1, DPP8, MANBA, HOXC6,
LL0XNC01-73E8.1, RP11-12A20.4, FGD6, H4C5, SLFN11, GOLGA8Q, NIN, CLTCL1, ZDHHC7, CEP350, TAS2R3, SOHLH2, H2BC14, RP4-814D15.1, RREB1, WDR91, BTBD1, ARFGEF2, MACROH2A1, SCAF11, MRPL42P6, MARCKSL1P1, FANCB, RAP2B, SLF2,
OR52B4, ICE2, SMG1P1, PIAS1, ASXL2, KCNJ13, FECH, RAB37, MGAT4A, SNTB1, RP11-578F21.6, DIS3L, CCDC66, PAN2, H4C8, NXF3, RBM44, TBC1D20, ZZZ3, DDX10P1, ZNF33BP1, BNIP3P42, EFCAB13, SGK1, ZNF782,
LNPEP, RP3-431A14.4, SLC25A12, RNF13, DDI2, PDXDC2P, MED23, RPL23AP17, SKIC3, VPS54, KCNE3, EIF2S3, FBXO10, ARHGAP8, TSNAX, MBNL2, TGFBRAP1, SGK3, RP11-777B9.5, TIGD1, PLXNC1, H2BC18, ZZEF1, TRAPPC8, RP11-329J18.4,
PER3, SYK, ZBED6, MOSPD2, CTC-432M15.3, MBNL3, WASHC4, STAR, SERAC1, KCNJ5, VPS13D, FAM91A1, OSBPL11, CDCA4P4, SEPSECS, HIPK3, AC104058.1, HLA-DMB, MBNL1, HERC1, RNASEH2B, CYBRD1, SNX14, WASHC5, AIG1P1
